# lamellipodium membrane

Organism: Xenopus tropicalis
Source: Gene Ontology annotations
Aspect: cellular component
Evidence codes: IEA electronic annotation

The portion of the plasma membrane surrounding a lamellipodium.

Genes annotated directly: located in, IEA (7):
antxr1, vasp, nckap1, dpp4, itgb3, antxrl, fap

Identifier: GO:0031258
Parent terms: is a cell projection membrane; is a leading edge membrane; part of lamellipodium
